# serotonin uptake

Organism: Gallus gallus
Source: Gene Ontology annotations
Aspect: biological process
Evidence codes: IBA biological aspect of ancestor; IEA electronic annotation

The directed movement of serotonin into a cell, typically presynaptic neurons or glial cells. Serotonin (5-hydroxytryptamine) is a monoamine neurotransmitter occurring in the peripheral and central nervous systems.

Genes annotated directly (2):
- LOC112533511 (sodium-dependent serotonin transporter-like): involved in, IBA
- SLC6A4 (solute carrier family 6 member 4): involved in, IBA; IEA

Genes annotated directly: involved in, IEA (6):
A0A8V0Z2H4, SLC18A2, SLC18A3, SLC18B1, SLC22A3, SLC29A4

Identifier: GO:0051610
Synonyms: 5-HT uptake; 5-hydroxytryptamine uptake; 5HT uptake; serotonin import
Parent terms: is a organic hydroxy compound transport; is a nitrogen compound transport; is a neurotransmitter reuptake
